Tibiotalar synostosis
Homo sapiens, Human Phenotype Ontology gene annotations

Fusion of the junction between the distal tibia, fibula and the talus.

Identifier: HP:6001052
Parent terms: is a Synostosis involving the fibula; is a Synostosis involving the tibia; is a Synostosis involving bones of the feet

Genes with this phenotype in their diseases (1):
- GDF5 (growth differentiation factor 5): acromesomelic dysplasia 2A (OMIM:200700)
